positive regulation of cell motility
Homo sapiens, Gene Ontology annotations

Any process that activates or increases the frequency, rate or extent of cell motility.

Identifier: GO:2000147
Synonyms: positive regulation of cell locomotion; positive regulation of movement of a cell
Parent terms: is a positive regulation of locomotion; is a positive regulation of cellular process; is a regulation of cell motility
Regulates: positively regulates cell motility
Child terms with annotated genes: positive regulation of cell migration (575); positive regulation of cilium-dependent cell motility (15)
Aspect: biological process
Further genes annotated only to more specific terms: 580
Evidence codes: IBA biological aspect of ancestor; IC inferred by curator; IDA direct assay; IEA electronic annotation; IGI genetic interaction; IMP mutant phenotype; ISS sequence or structural similarity; NAS non-traceable author statement; TAS traceable author statement

Genes annotated directly (20):
- CSF1R (colony stimulating factor 1 receptor): involved in, IMP PMID:15117969
- NTN1 (netrin 1): involved in, ISS
- C1QTNF8 (C1q and TNF related 8): involved in, IDA PMID:24014093; IBA
- CFL1 (cofilin 1): involved in, IEA
- PHPT1 (phosphohistidine phosphatase 1): involved in, IMP PMID:19344975; IBA
- DUOX2 (dual oxidase 2): involved in, IGI with DUOXA2 PMID:19339556
- TWIST1 (twist family bHLH transcription factor 1): involved in, NAS PMID:17332324; IEA
- CFAP20 (cilia and flagella associated protein 20): involved in, IDA PMID:20118210
- SPOCK2 (SPARC (osteonectin), cwcv and kazal like domains proteoglycan 2): involved in, TAS PMID:12810672
- MALAT1 (metastasis associated lung adenocarcinoma transcript 1): involved in, IEA
- AKT2 (AKT serine/threonine kinase 2): involved in, IMP PMID:17332325
- TRIM32 (tripartite motif containing 32): involved in, ISS; IEA
- CCDC25 (coiled-coil domain containing 25): involved in, IDA PMID:32528174
- SLC26A5 (solute carrier family 26 member 5): involved in, IEA
- DUOX1 (dual oxidase 1): involved in, IGI with DUOXA1 PMID:19339556
- CAVIN1 (caveolae associated protein 1): involved in, ISS; IEA
- CCR7 (C-C motif chemokine receptor 7): involved in, IC PMID:15778365
- CCL21 (C-C motif chemokine ligand 21): involved in, IDA PMID:15778365
- DUOXA2 (dual oxidase maturation factor 2): involved in, IDA PMID:19339556
- CCL19 (C-C motif chemokine ligand 19): involved in, IDA PMID:15778365

Complexes and other annotated entities (19):
- HSALNT0363299: involved in, IEA
- LHRI_LNC1843.12: involved in, IEA
- HSALNT0363309: involved in, IEA
- metastasis associated lung adenocarcinoma transcript 1: involved in, IEA
- non-protein coding lnc-LTBP3-2:6: involved in, IEA
- LHRI_LNC1843.3: involved in, IEA
- LHRI_LNC1843.14: involved in, IEA
- long non-coding RNA NONHSAT159249.1: involved in, IEA
- sRNA (ENSG00000278217.1): involved in, IEA
- HSALNT0363321: involved in, IEA
- HSALNT0363324: involved in, IEA
- HSALNT0363302: involved in, IEA
- Homo sapiens: involved in, IEA
- HSALNT0363304: involved in, IEA
- LHRI_LNC1843.6: involved in, IEA
- HSALNT0363308: involved in, IEA
- HSALNT0363306: involved in, IEA
- non-coding RNA: involved in, IEA
- TALAM1 transcript, MALAT1 antisense RNA: involved in, IEA
